Holt-Oram syndrome
Homo sapiens, DisGeNET, all sources

UMLS: C0265264
Class: Disease or Syndrome

Score 0.3 or more (2):
TBX5, SALL4

Score 0.1 to 0.3 (2):
SMOC1, TGFB2

Score below 0.1, mostly text-mined (24):
- TBX1 (T-box transcription factor 1)
- BCL2 (BCL2 apoptosis regulator)
- BMP4 (bone morphogenetic protein 4)
- NKX2-5 (NK2 homeobox 5)
- ATN1 (atrophin 1)
- ERG (ETS transcription factor ERG)
- GJA5 (gap junction protein alpha 5)
- LMNA (lamin A/C)
- MET (MET proto-oncogene, receptor tyrosine kinase)
- NFE2L2 (NFE2 like bZIP transcription factor 2)
- PCNA (proliferating cell nuclear antigen)
- PECAM1 (platelet and endothelial cell adhesion molecule 1)
- SERPINA1 (serpin family A member 1)
- PPARG (peroxisome proliferator activated receptor gamma)
- RAC1 (Rac family small GTPase 1)
- SRSF2 (serine and arginine rich splicing factor 2)
- TAFAZZIN (tafazzin, phospholipid-lysophospholipid transacylase)
- TBX3 (T-box transcription factor 3)
- TFAP2B (transcription factor AP-2 beta)
- TPR (translocated promoter region, nuclear basket protein)
- VDR (vitamin D receptor)
- TRIM66 (tripartite motif containing 66)
- RASSF1 (Ras association domain family member 1)
- KLF13 (KLF transcription factor 13)
